Organism: Canis lupus familiaris
Source: Gene Ontology annotations
Aspect: molecular function
Evidence codes: IEA electronic annotation

Genes annotated directly (1):
- XDH (xanthine dehydrogenase): enables, IEA

GO term: hypoxanthine oxidase activity
Catalysis of the reaction: hypoxanthine + H2O + O2 = xanthine + H2O2.
Identifier: GO:0070675
Parent terms: is a oxidoreductase activity, acting on CH or CH2 groups, oxygen as acceptor
